# erythropoietic protoporphyria

Organism: Homo sapiens
Source: Alliance of Genome Resources disease annotations
Evidence codes: IAGP association of genotype and phenotype; IEA electronic annotation

An acute porphyria characterized by a deficiency in the enzyme ferrochelatase, leading to abnormally high levels of protoporphyrin in the tissue.

Associated genes (6):
- ABCG2 (ATP binding cassette subfamily G member 2 (JR blood group)): implicated via orthology, IEA based on Abcg2 (Mmu)
- ALAS1 (5'-aminolevulinate synthase 1): implicated via orthology, IEA based on HEM1 (Sce)
- ALAS2 (5'-aminolevulinate synthase 2): implicated via orthology, IEA based on HEM1 (Sce) | implicated, IAGP PMID:23263862; IAGP; IAGP PMID:18760763
- CLPX (caseinolytic mitochondrial matrix peptidase chaperone subunit X): implicated, IAGP
- FECH (ferrochelatase): implicated, IAGP PMID:26789144; IAGP PMID:10942404; IAGP PMID:26280465; 1 more | implicated via orthology, IEA based on Fech (Mmu)
- UROS (uroporphyrinogen III synthase): implicated via orthology, IEA based on HEM4 (Sce)

Identifier: DOID:13270
Synonyms: EPP; erythrohepatic protoporphyria; erythropoietic protoporphyrias; Ferrochelatase Deficiencies; Ferrochelatase Deficiency; Heme Synthetase Deficiencies
Parent terms: is a acute porphyria; is a Hepatic Porphyrias
